Amenorrhea
Homo sapiens, Comparative Toxicogenomics Database

Identifier: MESH:D000568

Marker or mechanism genes (6):
- CPB2 (carboxypeptidase B2): PMID 16167916
- CYP17A1 (cytochrome P450 family 17 subfamily A member 1): PMID 18645707
- CYP19A1 (cytochrome P450 family 19 subfamily A member 1): PMID 8265607
- FSHB (follicle stimulating hormone subunit beta): PMID 8220432
- POR (cytochrome p450 oxidoreductase): PMID 14758361
- PRL (prolactin): PMID 6777091
